# plau

Organism: Homo sapiens
Source: Harmonizome dataset GeneRIF Biological Term Annotations
Set type: biological term
Association: gene-biological term associations from literature-supported statements describing functions of genes
Measurement: association by literature curation

plasminogen activator, urokinase. This gene encodes a serine protease involved in degradation of the extracellular matrix and possibly tumor cell migration and proliferation. A specific polymorphism in this gene may be associated with late-onset Alzheimer's disease and also with decreased affinity for fibrin-binding. This protein converts plasminogen to plasmin by specific cleavage of an Arg-Val bond in plasminogen. Plasmin in turn cleaves this protein at a Lys-Ile bond to form a two-chain derivative in which a single disulfide bond connects the amino-terminal A-chain to the catalytically active, carboxy-terminal B-chain. This two-chain derivative is also called HMW-uPA (high molecular weight uPA). HMW-uPA can be further processed into LMW-uPA (low molecular weight uPA) by cleavage of chain A into a short chain A (A1) and an amino-terminal fragment. LMW-uPA is proteolytically active but does not bind to the uPA receptor. Alternatively spliced transcript variants encoding different isoforms have been found for this gene. [provided by RefSeq, Feb 2009] (NCBI Entrez Gene Database, 5328)

Genes (7):
RXRA, SERPINE2, KRAS, PDGFC, MIR193A, PLAU, MAX
